# meiotic nuclear membrane disassembly

Organism: Caenorhabditis elegans
Source: Gene Ontology annotations
Aspect: biological process
Evidence codes: IGI genetic interaction; IMP mutant phenotype

The cell cycle process in which the controlled breakdown of the nuclear membranes during meiotic cell division occurs.

Genes annotated directly (3):
- oma-1 (CCCH-type zinc finger protein oma-1): involved in, IGI with oma-2 PMID:11702779
- oma-2 (CCCH-type zinc finger protein oma-2): involved in, IGI with oma-1 PMID:11702779
- wee-1.3 (Membrane-associated tyrosine- and threonine-specific cdc2-inhibitory kinase wee-1.3): involved in, IMP PMID:11702779

Identifier: GO:0051078
Parent terms: is a nuclear membrane disassembly; is a meiotic cell cycle process
